Organism: Homo sapiens
Source: miEAA, NPInter mature

microRNAs (3):
hsa-miR-143-3p, hsa-miR-4770, hsa-miR-6088

microRNA set: SEMA4B
